# complement component C3a receptor activity

Organism: Canis lupus familiaris
Source: Gene Ontology annotations
Aspect: molecular function
Evidence codes: IBA biological aspect of ancestor; IEA electronic annotation

Combining with the C3a product of the complement cascade and transmitting the signal from one side of the membrane to the other to initiate a change in cell activity.

Genes annotated directly (1):
- C3AR1 (complement C3a receptor 1): enables, IEA; IBA

Identifier: GO:0004876
Parent terms: is a complement receptor activity
